# D-gluconate metabolic process

Organism: Homo sapiens
Source: Gene Ontology annotations
Aspect: biological process
Evidence codes: IEA electronic annotation

The chemical reactions and pathways involving D-gluconate, the anion of D-gluconic acid, the aldonic acid derived from glucose.

Genes annotated directly (1):
- PGD (phosphogluconate dehydrogenase): involved in, IEA

Identifier: GO:0019521
Synonyms: D-gluconate metabolism
Parent terms: is a carbohydrate metabolic process; is a monocarboxylic acid metabolic process
